# CDX4 (caudal type homeobox 4)

Organism: Homo sapiens
Source: ChEA3 tissue library, innate immunity
Content: genes co-expressed with the factor in samples of this tissue

Co-expressed genes (300):
C2CD4C CRYAB FAM81B NECAB2 ELN CPNE4 SYTL5 SLC27A6 OLFM3 TDRP NWD2 CHRNA4 VTCN1 UCHL1 ESPN MAL2 MOB4 PTPRR BMS1P10 DSCAM NPY5R KRT222 TAC1 AGPAT5 CRIP2
EXOSC6 MOCS2 SEC61G BEX2 HTR2C TVP23C-CDRT4 AMBP XRCC6P1 KCNIP4 DRC4 HNRNPA3P6 TUBB3 SLITRK1 BMS1P13 KCND2 GNG4 GSTA3 TCEAL5 CLU PCDH8 HOXD1 BEX5 SNAP25 B3GALT2 CRYBA4
TRARG1 CACYBPP2 CFAP95 ZNF90P2 NAP1L2 PCSK1N LZTS1 CELF6 VIP NHLH2 LRRTM3 CHGA ARMCX3 CFAP43 MPPED1 UNCX CANX ATAD1 FSTL5 RTN1 FRMD5 SPX ZCCHC12 ADCYAP1 BTBD17
NDN RP11-111F5.1 LAPTM4B GNG3 FLNC LHFPL4 CENPV INA PLPPR4 PCDHA12 TUSC3 NGRN INTS4P2 SULT4A1 RP11-667F9.1 TSPYL4 B3GALT1 SYT4 STMN3 HSPA4L BEX1 C2orf80 GDAP1 DNALI1 TAFA5
SEMA3E TMSB15A GRIK2 ENKUR SRP9 TMEFF2 NCBP2 IL1RAPL1 GSTA4 APLP1 C22orf46P MLLT11 SYN1 GABRB3 RP11-160C18.2 PCDHB14 GPR37 MAGEF1 MYH15 TMEM14A TUBB8P7 OLFM1 CHGB DRAXIN DOK4
GABRQ CBLN1 NCAN DNAH17 FRRS1L PHF21B CNTN1 ST6GAL2 CEBPG SCG3 CPE PNMA8A DNER RALYL ACTL6B BMP5 DSEL ODAD4 DIRAS1 GTF2IP1 SCGN CACNA1B VAPB PDE1C NAPB
CTTN BEX3 PLCXD3 SALL3 ALPK2 RP11-886H22.1 SHROOM2 REEP1 STMN2 SGCE THSD7B CXADR TH ELAVL2 NSG1 TERF2IP C14orf132 NEK11 CDK5R2 EDIL3 TRAM1L1 CAMTA1 MACROD2 SERP2 FMN2
GRIN2B DUSP26 SCOC MMP16 MYO5B KIAA0408 YWHAE FSIP1 FAM43B UNC13A CIMAP3 NAP1L5 KLHL1 BRINP3 CHST1 LRRC49 CADPS MRFAP1L1 FHL1 PPP1CB ZSCAN12P1 AEBP1 GCSH NKAIN4 CERS1
HAPLN2 MXRA7 ELAVL3 ELAVL4 CBY1 SYNM CETN2 SEC61A2 CADM4 GPRIN1 NAP1L3 DZIP3 LEMD1 SNAP91 MAPK8IP2 SGCB CRABP1 RGMB GFAP CDH10 NUDT11 UBE2K PPP1R1A DOK5 UBFD1
NUP62CL CNIH2 RUNDC3A CHD5 STX1B TCEAL2 KCNK2 ABCB6 FGF1 FAM13C PCDHA2 CLCN3 TUNAR PCDH10 NUDCD2 TCEAL7 MLF1 SEMA6C KIFAP3 CHN1 BCHE CHORDC1 HSDL1 FSD1 HABP4
MYT1L MCHR1 ATCAY AFAP1 MAPK8IP1 KLC1 DBNDD1 KIF26B CNR1 MAP9 VSTM2A ATAT1 TSPAN7 SEPTIN2 ATP1A3 CASTOR3P ASIC1 MAGED4B SPOCK1 MKRN4P CLSTN2 IDS SPARC SCG2 MTX3
MRFAP1 CASD1 FRMD3 MAPK4 SCRT2 MYH7 CCDC181 SRCIN1 MDK TSPAN6 NEGR1 NEFL MOXD1 CPS1 CTNNA2 PCDHA11 DACT1 ISLR2 MORN4 MYT1 SYT1 NSG2 SYBU CASK DIO2
